Organism: Homo sapiens
Source: miEAA, miRTarBase mature

microRNAs (7):
hsa-miR-1825, hsa-miR-431-5p, hsa-miR-6876-3p, hsa-miR-626, hsa-miR-5690, hsa-miR-6787-3p, hsa-miR-512-3p

microRNA set: ZNF182
